PMC1929113 F6
Homo sapiens, Enrichr library PFOCR Pathways 2023

Study: PMC1929113
Set type: genes read from a pathway figure of a published paper
Resource: https://pfocr.wikipathways.org/

Genes (9):
- ATM (ATM serine/threonine kinase)
- ATR (ATR checkpoint kinase)
- CCNB2 (cyclin B2)
- CD2 (CD2 molecule)
- CDC25A (cell division cycle 25A)
- CDK2 (cyclin dependent kinase 2)
- CDKN2D (cyclin dependent kinase inhibitor 2D)
- SKP2 (S-phase kinase associated protein 2)
- SMAD4 (SMAD family member 4)
